Organism: Homo sapiens
Source: SMPDB, Enrichment Map gene sets

Genes (30):
ADRA1A, ATP1A1, ATP1A2, ATP1A3, ATP1A4, ATP1B1, ATP1B2, ATP1B3, ATP1B4, CACNA1A, CACNA2D2, CACNB1, CHRNA4, CHRNB2, DRD1, FXYD2, GRIN1, GRIN2A, GRIN3A, HTR1A, KCND2, KCNIP2, OPRM1, PCSK2, POMC,
SCN10A, SCN1B, SLC6A2, SLC6A3, SLC6A4

Pathway: Anileridine Action Pathway
Identifier: SMP0000674
